Organism: Mus musculus
Source: MSigDB 2026.2.Mm, Mammalian Phenotype Ontology

Members (135):
1700016H13Rik, Abcg1, Ache, Acot13, Adipoq, Agpat2, Agrp, Agtr2, Alg10, Alox8, Angptl6, Appl1, Atox1, Bcat2, Bscl2, C2cd5, Camkk2, Caskin1, Cav1, Cbl, Ccdc7a, Ces1c, Chrm3, Chrna4, Cidec,
Ckap5, Clic5, Crtc3, Cspg4, Cyp1a2, Dgat2, Drd2, Dusp1, Edn2, Faah, Fcer2a, Ffar3, Fgf21, Flnc, Gadd45g, Ghr, Ghrl, Gm26330, Gpd2, Gpr45, Gpr82, Grk5, Gt(ROSA)26Sor, Gtf2ird1, Hadh,
Hilpda, Hrh3, Hspa1b, Htr2c, Idua, Ighg1, Il6, Impact, Kcnab2, Kit, Kl, Lep, Lepr, Letmd1, Lgmn, Lmna, Lnpep, Mchr1, Mecp2, Mgll, Mlxipl, Mogat2, Mpzl3, N4bp1, Ncoa3,
Ncor2, Ndufs4, Nhlh2, Nlrc3, Nos3, Nr1d1, Nr1h4, Ntsr1, Oma1, Opa3, Opn3, Pdyn, Pitx3, Pla2g3, Plac8, Plin3, Pnpla7, Pnpla8, Pparg, Prf1, Prkar2b, Prkg1, Prkn, Prlh, Prlr,
Prokr1, Prokr2, Pth2r, Ptma, Ptpn1, Rab27a, Rimoc1, Ripk1, Rrp1, Ryr1, Scg5, Selenov, Serpine1, Sertad2, Sik3, Slc18a2, Slc27a5, Slc6a2, Sln, Sod2, Stat6, Stx11, Taar1, Tchp, Tgfb1,
Thra, Thrb, Timp3, Tk2, Tlr4, Tnks, Tph2, Ucp1, Umod, Zscan10

Gene list: MP_ABNORMAL_BODY_TEMPERATURE
deviation in the level of heat natural to a living being
Exact source: MP:0005535
